# PRPS1

Organism: Homo sapiens
Source: miEAA, NPInter mature

microRNAs (24):
hsa-miR-1-3p hsa-miR-93-3p hsa-miR-29a-3p hsa-miR-548v hsa-miR-3144-3p hsa-miR-2355-5p hsa-miR-1257 hsa-miR-1266-5p hsa-miR-942-5p hsa-miR-193a-3p hsa-miR-29b-2-5p hsa-miR-1255b-5p hsa-miR-3180-3p hsa-miR-593-3p hsa-miR-298 hsa-miR-216a-3p hsa-miR-376c-3p hsa-miR-641 hsa-miR-299-3p hsa-miR-206 hsa-miR-15b-5p hsa-miR-613 hsa-miR-3125 hsa-miR-4275
